Organism: Mus musculus
Source: Enrichr library MGI Mammalian Phenotype Level 4 2024
Set type: genes associated with a phenotype
Resource: http://www.informatics.jax.org/

Genes (22):
Ptprc, Lmbr1l, Ppp3cb, Vav1, Dock2, Pnp, Fas, Rasgrp1, Stk4, Diaph1, Zap70, Tg, Trp53bp1, Prkdc, Bcl3, Dock8, Ctsl, Rac2, Themis, Ikzf1, Pi4ka, Atm

Set: Increased Central Memory CD4-positive, Alpha-Beta T Cell Number MP:0010841
